# perampanel

Organism: Homo sapiens
Source: DrugCentral

Targets (4):
- GRIA4 (glutamate ionotropic receptor AMPA type subunit 4): antagonist; mechanism of action; pIC50 6.61; ion channel
- GRIA3 (glutamate ionotropic receptor AMPA type subunit 3): antagonist; mechanism of action; pIC50 6.61; ion channel
- GRIA1 (glutamate ionotropic receptor AMPA type subunit 1): antagonist; mechanism of action; pIC50 6.61; ion channel
- GRIA2 (glutamate ionotropic receptor AMPA type subunit 2): antagonist; mechanism of action; pIC50 6.61; ion channel
